Organism: Homo sapiens
Source: Enrichr library WikiPathway 2023 Human
Set type: genes taking part in a curated pathway
Resource: https://www.wikipathways.org/

Genes (9):
- SHH (sonic hedgehog signaling molecule)
- GLI3 (GLI family zinc finger 3)
- TGIF2 (TGFB induced factor homeobox 2)
- SMAD2 (SMAD family member 2)
- TGIF1 (TGFB induced factor homeobox 1)
- NODAL (nodal growth differentiation factor)
- FOXG1 (forkhead box G1)
- NKX2-1 (NK2 homeobox 1)
- FGF8 (fibroblast growth factor 8)

Gene list: Tgif Disruption Of Shh Signaling WP3674
